Organism: Drosophila melanogaster
Source: Alliance of Genome Resources curated wild-type expression

Genes expressed here (1):
- Trhn (Tryptophan hydroxylase neuronal): (adult stage, in situ reporter) PMID:27618265

Structure: adult WEDd1 lineage neuron
Any neuron (FBbt:00005106) that is part of some adult (FBbt:00003004) and develops from some neuroblast DALd (FBbt:00100550).
Identifier: FBbt:00050242
Synonyms: adult DALd lineage neuron; adult WEDd1 lineage neuron
Parent terms: is a adult CNS neuron; is a DALd lineage neuron; part of adult WEDd1 lineage clone
